Relations of Homo sapiens TMEM63B in curated interaction databases, through Pathway Commons

TMEM63B interacts with ABCD3 (IntAct/BioGRID) [PMID 26496610]; ADGRE5 (IntAct/BioGRID) [PMID 26496610, 33961781]; AIFM1 (IntAct/BioGRID) [PMID 26496610]; APOL2 (IntAct/BioGRID) [PMID 26496610]; ATP1A1 (IntAct/BioGRID) [PMID 26496610]; ATP2A2 (IntAct/BioGRID) [PMID 26496610]; ATP2B1 (IntAct/BioGRID) [PMID 26496610]; ATP2B2 (IntAct/BioGRID) [PMID 28514442, 33961781]; ATP5F1A (IntAct/BioGRID) [PMID 26496610]; ATP5F1B (IntAct/BioGRID) [PMID 26496610]; ATP5F1E (BioGRID) [PMID 26496610]; ATP5F1EP2 (IntAct) [PMID 26496610]; ATP5ME (IntAct/BioGRID) [PMID 26496610]; ATP5PD (IntAct/BioGRID) [PMID 26496610]; ATP5PO (IntAct/BioGRID) [PMID 26496610]; ATP6V0A2 (IntAct/BioGRID) [PMID 28514442, 33961781]; ATP6V0D1 (IntAct/BioGRID) [PMID 26496610]; ATP6V1A (IntAct/BioGRID) [PMID 26496610]; ATP6V1B2 (IntAct/BioGRID) [PMID 26496610]; ATP6V1G1 (IntAct/BioGRID) [PMID 26496610]; C3orf52 (BioGRID) [PMID 33961781]; C5AR1 (BioGRID) [PMID 33961781]; CAV1 (IntAct/BioGRID) [PMID 26496610]; CAVIN1 (IntAct/BioGRID) [PMID 26496610]; CAVIN3 (IntAct/BioGRID) [PMID 26496610].
TMEM63B interacts with CHMP4B (IntAct/BioGRID) [PMID 26496610]; CHRNA1 (BioGRID) [PMID 33961781]; CHRNA4 (BioGRID) [PMID 33961781]; CKAP4 (IntAct/BioGRID) [PMID 26496610]; CLCN7 (IntAct/BioGRID) [PMID 26496610]; CMTM5 (BioGRID) [PMID 33961781]; CXCR4 (IntAct/BioGRID) [PMID 26496610, 33961781]; DDX39A (IntAct/BioGRID) [PMID 26496610]; DERL2 (IntAct/BioGRID) [PMID 26496610]; ELAVL1 (BioGRID) [PMID 19322201]; EMD (IntAct/BioGRID) [PMID 26496610]; ENOPH1 (IntAct/BioGRID) [PMID 26496610]; ERLIN1 (IntAct/BioGRID) [PMID 26496610]; ERLIN2 (IntAct/BioGRID) [PMID 26496610]; F2RL1 (BioGRID) [PMID 33961781]; FLOT1 (IntAct/BioGRID) [PMID 26496610]; FLOT2 (IntAct/BioGRID) [PMID 26496610]; FPR2 (BioGRID) [PMID 33961781]; GNA11 (IntAct/BioGRID) [PMID 26496610]; GOLGA4 (IntAct/BioGRID) [PMID 26496610]; GP9 (BioGRID) [PMID 33961781]; GPR21 (IntAct/BioGRID) [PMID 28514442, 33961781]; HLA-C (IntAct/BioGRID) [PMID 26496610]; HMMR (IntAct/BioGRID) [PMID 26496610]; HNRNPL (BioGRID) [PMID 28611215].
TMEM63B interacts with IL17RB (IntAct/BioGRID) [PMID 28514442, 33961781]; IPPK (IntAct/BioGRID) [PMID 28514442, 33961781]; KCNA2 (BioGRID) [PMID 33961781]; KCNK1 (BioGRID) [PMID 33961781]; LGALS3 (BioGRID) [PMID 33961781]; LGALS3BP (IntAct/BioGRID) [PMID 26496610]; LGALS8 (IntAct/BioGRID) [PMID 26186194, 28514442, 33961781]; LGALS9 (BioGRID) [PMID 33961781]; LMNB1 (IntAct/BioGRID) [PMID 26496610]; LPAR2 (BioGRID) [PMID 33961781]; LRRC55 (BioGRID) [PMID 33961781]; MAGED2 (IntAct/BioGRID) [PMID 26496610]; MAPK14 (BioGRID) [PMID 21988832]; MARCHF4 (BioGRID) [PMID 33961781]; MARCKSL1 (BioGRID) [PMID 33961781]; MS4A12 (BioGRID) [PMID 33961781]; MS4A15 (BioGRID) [PMID 33961781]; MTUS2 (IntAct/BioGRID) [PMID 28514442, 33961781]; MUC1 (IntAct/BioGRID) [PMID 28514442]; MYOF (IntAct/BioGRID) [PMID 26496610]; NKAIN1 (BioGRID) [PMID 33961781]; NRG1 (IntAct/BioGRID) [PMID 26186194, 28514442, 33961781]; OASL (IntAct/BioGRID) [PMID 26496610]; OR10H2 (BioGRID) [PMID 33961781]; ORMDL1 (IntAct/BioGRID) [PMID 26496610].
TMEM63B interacts with PABPN1 (IntAct/BioGRID) [PMID 26496610]; PCDH10 (BioGRID) [PMID 33961781]; PCDHA3 (IntAct/BioGRID) [PMID 28514442, 33961781]; PCDHGB4 (IntAct/BioGRID) [PMID 28514442, 33961781]; PCDHGC4 (BioGRID) [PMID 33961781]; PCID2 (IntAct/BioGRID) [PMID 26496610]; PHB1 (IntAct/BioGRID) [PMID 26496610]; PHB2 (IntAct/BioGRID) [PMID 26496610]; PIGH (BioGRID) [PMID 33961781]; PRPF40A (BioGRID) [PMID 35271311]; PTGIR (IntAct/BioGRID) [PMID 28514442, 33961781]; RAB5IF (IntAct/BioGRID) [PMID 26496610]; RABL3 (IntAct/BioGRID) [PMID 26496610]; RAF1 (IntAct/BioGRID) [PMID 26496610]; RBM25 (BioGRID) [PMID 35271311]; RPN1 (IntAct/BioGRID) [PMID 26496610]; RXFP1 (BioGRID) [PMID 33961781]; SARAF (IntAct/BioGRID) [PMID 26496610]; SCAMP3 (IntAct/BioGRID) [PMID 26496610]; SCN3B (BioGRID) [PMID 33961781]; SCN4A (BioGRID) [PMID 33961781]; SGPP1 (IntAct/BioGRID) [PMID 26496610]; SIDT2 (BioGRID) [PMID 33961781]; SLC14A1 (BioGRID) [PMID 33961781]; SLC19A2 (BioGRID) [PMID 35271311].
TMEM63B interacts with SLC1A5 (IntAct/BioGRID) [PMID 26496610]; SLC22A2 (BioGRID) [PMID 33961781]; SLC30A2 (BioGRID) [PMID 33961781]; SLC34A2 (BioGRID) [PMID 33961781]; SLC35E1 (IntAct/BioGRID) [PMID 26496610]; SLC35F6 (IntAct/BioGRID) [PMID 26496610]; SLC38A2 (IntAct/BioGRID) [PMID 26496610]; SLC38A5 (IntAct/BioGRID) [PMID 26496610]; SLC39A4 (IntAct/BioGRID) [PMID 26186194, 28514442, 33961781]; SLC4A8 (IntAct/BioGRID) [PMID 28514442, 33961781]; SLC7A5 (IntAct/BioGRID) [PMID 26496610]; SOAT1 (IntAct/BioGRID) [PMID 26496610]; SPPL2B (BioGRID) [PMID 33961781]; SRPRB (IntAct/BioGRID) [PMID 26496610]; SUB1 (BioGRID) [PMID 35271311]; TAP1 (IntAct/BioGRID) [PMID 26496610]; TGFA (BioGRID) [PMID 33961781]; TLR9 (BioGRID) [PMID 33961781]; TMCO1 (IntAct/BioGRID) [PMID 26496610]; TMEM109 (IntAct/BioGRID) [PMID 26496610]; TMEM185A (BioGRID) [PMID 33961781]; TMEM268 (BioGRID) [PMID 33961781]; TMEM63A (BioGRID) [PMID 33961781]; TMEM63C (BioGRID) [PMID 33961781]; TMEM68 (BioGRID) [PMID 33961781].
TMEM63B interacts with TMEM9B (BioGRID) [PMID 33961781]; TMPO (IntAct/BioGRID) [PMID 26496610]; TNPO1 (IntAct/BioGRID) [PMID 26496610]; TP53 (BioGRID) [PMID 32807901]; TPRA1 (IntAct/BioGRID) [PMID 28514442, 33961781]; TSPAN15 (BioGRID) [PMID 33961781]; TSPAN17 (BioGRID) [PMID 33961781]; TSPAN8 (BioGRID) [PMID 33961781]; TTYH1 (BioGRID) [PMID 33961781]; TUBD1 (BioGRID) [PMID 33961781]; VAPA (IntAct/BioGRID) [PMID 26496610]; VDAC2 (IntAct/BioGRID) [PMID 26496610]; VIRMA (BioGRID) [PMID 29507755]; VKORC1 (IntAct/BioGRID) [PMID 26496610]; YIPF3 (IntAct/BioGRID) [PMID 28514442, 33961781]; YIPF4 (IntAct/BioGRID) [PMID 26496610]; YIPF5 (IntAct/BioGRID) [PMID 26496610]; YME1L1 (IntAct/BioGRID) [PMID 26496610]; ZDHHC12 (BioGRID) [PMID 33961781].